Disease: immunodeficiency 48
Species: Homo sapiens
Database: Rat Genome Database disease ontology annotations
Description: A T cell deficiency characterized by a selective T cell defect where circulating T cells exclusively express CD4, CD3, and T-cell receptor-alpha/beta and not CD8 on their surfaces that has material basis in homozygous or compound heterozygous mutation in the ZAP70 gene on chromosome 2q11.2.
Identifier: DOID:0111943
Synonyms: combined immunodeficiency due to ZAP70 deficiency; IMD48; selective T-cell defect; STCD; ZAP70-related SCID; ZAP70-related severe combined immunodeficiency
Parent terms: is a autosomal recessive disease; is a T cell deficiency; is a severe combined immunodeficiency
Evidence codes: IAGP association of genotype and phenotype

Genes annotated directly (1):
- ZAP70 (zeta chain of T cell receptor associated protein kinase 70): IAGP from ClinVar; IAGP from OMIM; IAGP from ClinVar PMID:10574909; 10 more
